response to metal ion (GO:0010038)
Caenorhabditis elegans, WormEnrichr library GO Biological Process GeneRIF

Set type: genes linked to the term through PubMed papers that mention both

Genes (10):
- egl-19 (Voltage-dependent L-type calcium channel subunit alpha)
- gur-3 (Gustatory receptor family protein 3)
- glit-1 (Neuroligin-like protein glit-1)
- shn-1 (Protein shank)
- hsp-16.1 (Heat shock protein Hsp-16.1/Hsp-16.11)
- crt-1 (Calreticulin)
- crh-1 (CREB homolog crh-1)
- hlh-29 (BHLH domain-containing protein)
- lite-1 (High-energy light unresponsive protein 1)
- hmg-1.2 (High mobility group protein 1.2)
